Organism: Homo sapiens
Source: Enrichr library Rummagene kinases
Set type: gene sets mined from supplementary tables of open-access papers
Resource: https://rummagene.com/

Genes (1045):
ABCA2, ABCA7, ABCB6, ABCB8, ABCC3, ABCD1, ABCF1, ABHD11, ABI2, ACAD8, ACAD9, ACAP3, ACBD4, ACBD5, ACSS2, ACTR1A, ACTR1B, ADA, ADAM15, ADARB1, ADAT1, ADCY3, ADSS1, AEBP2, AGPS,
AGRN, AHCY, AHCYL1, AHRR, AK6, AKIP1, ALG9, ALKBH6, ALPG, ALPI, ALPP, ALS2CL, AMBRA1, AMT, ANAPC2, ANAPC7, ANKLE2, ANKRD13B, ANKRD52, ANKRD9, ANKZF1, ANO9, ANXA11, AOPEP, AP1G2,
AP3D1, AP3M1, APBB3, APEH, ARAF, ARFGAP1, ARFGAP2, ARHGAP11A, ARHGAP27, ARHGAP33, ARHGEF1, ARHGEF16, ARHGEF17, ARIH2, ARL16, ARMCX6, ARPC4, ARRB2, ARRDC1, ARSA, ASPH, ASPHD1, ASXL1, ATAD3A, ATAD3B,
ATAD3C, ATG16L1, ATG16L2, ATIC, ATL2, ATL3, ATP2C1, ATP8B2, ATXN2L, AURKA, AURKB, AVL9, AZIN1, B4GALNT4, B9D1, BAG6, BAHCC1, BAIAP3, BAK1, BAZ1B, BAZ2A, BCAP31, BCKDHB, BCLAF1, BCS1L,
BECN1, BIRC8, BLTP2, BMP1, BOD1L1, BOLA1, BORCS7, BPNT1, BRAT1, BRD1, BRD9, BUD31, C1QTNF6, CACTIN, CAD, CALCOCO1, CALD1, CALR, CAMK1, CAMK1D, CAND1, CANT1, CAPG, CARD10, CARS2,
CASKIN1, CBARP, CBX2, CBX5, CCDC120, CCDC22, CCDC78, CCDC9, CCHCR1, CCNJ, CCNL1, CCNL2, CCT2, CCT5, CDC123, CDC16, CDC45, CDCA2, CDCA3, CDCA7L, CDCA8, CDHR5, CDK10, CDK16, CDK17,
CDK2AP2, CDK4, CDK5RAP1, CDKN3, CDT1, CELF1, CELF5, CENPN, CENPT, CEP72, CERS1, CFAP119, CHCHD5, CHD2, CHD3, CHEK1, CHERP, CHKB, CHN1, CHRD, CHTF18, CIRBP, CISD3, CIZ1, CLASRP,
CLCN2, CLDND1, CLDND2, CLK1, CLN3, CLSTN3, CMIP, CMTM4, CMTR1, CNKSR1, CNKSR3, CNN2, CNOT8, COA8, COASY, COL4A3, COL5A1, COL7A1, COL9A3, COMMD7, COMTD1, COPS7A, CPNE7, CPSF7, CRACR2B,
CRB3, CREB3L4, CRELD1, CRTC2, CRTC3, CSE1L, CTH, CTNNA1, CTNNB1, CTNND1, CTSA, CTSB, CTSZ, CUTA, CWC15, CYB561A3, CYP3A5, DALRD3, DBNL, DCAF12, DCAKD, DCXR, DDX23, DDX49, DDX51,
DDX56, DECR2, DENND4B, DEPDC7, DERL3, DGCR6, DGCR6L, DGKA, DGKQ, DGKZ, DLG1, DLG5, DLST, DMAP1, DMTF1, DNAJB2, DNAJC4, DNAJC9, DNASE1L1, DNHD1, DPH7, DRAM2, DUS3L, DUSP12, DVL2,
DVL3, E2F4, ECHDC2, EEF1B2, EEIG2, EFEMP2, EHBP1L1, EHMT2, EIF2B1, EIF2B4, EIF3G, EIF4B, EIF4G1, ELAVL1, ELF3, ELL3, ELOC, ELP5, EML2, EML6, ENDOV, ENGASE, ENO2, ENO3, EOLA1,
EOLA2, EPOR, EPS8L2, EPS8L3, ERCC1, ERLIN1, ESRRA, ESYT1, ESYT2, ETV4, EVPL, EXO1, EXOC3, EXOC3L4, EXOSC1, FADS3, FAM111A, FAM177A1, FAM219B, FAM50A, FANCA, FASN, FBL, FBRS, FBRSL1,
FCF1, FCHO1, FCSK, FDFT1, FDPS, FHIP2B, FIBCD1, FIBP, FKBP10, FLAD1, FLYWCH1, FNBP1L, FOXJ2, FPGT, FTSJ1, FTSJ3, FURIN, FXR2, FXYD5, GAK, GALT, GAMT, GAREM2, GATAD1, GATD1,
GBA2, GCDH, GCGR, GDAP2, GDI1, GET1, GGA1, GGT1, GGT2P, GGT3P, GGTLC1, GGTLC2, GGTLC3, GIGYF1, GINS2, GLIS2, GLT8D2, GLYCTK, GLYR1, GNL1, GNPAT, GNPTG, GOLGA1, GON4L, GPAT4,
GPATCH4, GPBP1L1, GPR137, GPS1, GPS2, GPT, GPX4, GRB14, GRB7, GSTM4, GTF2IRD1, GTPBP2, GUK1, HAGH, HARS1, HARS2, HAX1, HCN2, HDAC1, HDAC10, HDAC7, HDDC3, HDGF, HDGFL2, HDHD5,
HEMK2, HEXA, HEXD, HGS, HIKESHI, HINT1, HIP1R, HIRIP3, HLTF, HM13, HMBS, HMGA1, HMGN1, HMGN3, HOXD8, HPS4, HRAS, HSF4, HUS1, HYI, HYOU1, IARS1, IDH3B, IDH3G, IFNAR1,
IFT27, IKBKB, IL17RC, INO80E, INPPL1, INTS3, IP6K2, IQGAP3, IRF7, ISCU, ISYNA1, ITGA2B, ITGA3, ITGA5, ITPA, ITPR3, IVD, JMJD8, JRKL, KAT5, KCNN4, KCTD15, KCTD3, KCTD9, KDM1A,
KDM2B, KDM6B, KHDC4, KIF18B, KIF20B, KIF26A, KIFC1, KIFC2, KLC2, KLHL17, KREMEN2, KRIT1, KRTCAP2, KYAT1, L1CAM, L3HYPDH, LAMA5, LAMB3, LARP7, LAS1L, LCAT, LCN12, LENG8, LETMD1, LFNG,
LIG3, LIG4, LIMCH1, LIN37, LLGL1, LMO4, LMO7, LPCAT4, LPIN3, LRPPRC, LRRC45, LRSAM1, LRTOMT, LSM7, LSS, LUC7L, LYPLA1, LYPLA2, MAB21L4, MACROD1, MACROH2A1, MADD, MAMDC4, MAN1B1, MAN2C1,
MAP2K7, MAP3K10, MAP3K11, MAP4K2, MAPK11, MAPK12, MAPKAPK2, MAST2, MATK, MAX, MBD6, MCAM, MCRIP1, MCRS1, MECR, MED17, MED24, MEGF6, MEN1, MEOX1, METTL1, METTL13, METTL26, METTL6, MFN2,
MFSD11, MGAT1, MGAT4B, MGAT5B, MGRN1, MIB2, MICAL1, MICOS13, MIGA2, MINK1, MISP, MLST8, MLXIPL, MMP15, MMP17, MMS19, MRC2, MRFAP1, MRFAP1L1, MRPL11, MRPL52, MRPL55, MRPS2, MRPS7, MSL3,
MSLN, MST1, MST1L, MST1R, MSTO1, MTA1, MTCH1, MTFR1L, MTHFD1, MTREX, MTSS2, MUS81, MVD, MXD3, MYL6, MYO19, MYO7B, NAA60, NADK, NADK2, NAPB, NAPEPLD, NAT9, NAXD, NBEAL2,
NCAPD3, NCAPG2, NCAPH2, NCSTN, NDOR1, NDUFA10, NDUFA3, NDUFB5, NDUFS3, NEIL1, NEK9, NELFB, NEURL4, NFKB2, NFRKB, NFYC, NISCH, NKAPD1, NMD3, NOC2L, NOL6, NOP56, NOP58, NOTUM, NPC2,
NPEPPS, NPR1, NPRL2, NPRL3, NR1H3, NR2C2AP, NRBP2, NRDC, NSD1, NSD2, NSMF, NT5C2, NT5C3B, NT5DC2, NUCLEOLIN, NUDT8, NUMA1, NUP155, NUP210, NUSAP1, OBSCN, OCRL, OGA, OGG1, ORC3,
OSGEP, OTUB1, OXA1L, P3H1, P4HA3, PABPC4, PACRGL, PACS1, PAIP1, PAK4, PAN2, PANX2, PAQR6, PARP12, PARP6, PAXX, PBX1, PCCB, PCID2, PCNX3, PCYT2, PDCD5, PDE4D, PEAR1, PEX26,
PEX5, PFAS, PGGHG, PHF1, PHF6, PHF8, PHKG2, PHPT1, PHTF1, PI4KA, PIEZO1, PIGO, PIGQ, PIK3C2B, PIMREG, PIN1, PIP5K1A, PITPNM1, PLAGL1, PLCB2, PLCB3, PLCD3, PLEC, PLEKHG2, PLEKHN1,
PLOD3, PLTP, PLXNA3, PLXNB2, PLXND1, PMAIP1, PMEL, PMM1, PNISR, PNKP, POLE3, POLR1H, POLR2G, POLR3E, POLRMT, POMT1, PORCN, PPAN, PPAN-P2RY11, PPCS, PPFIBP2, PPIE, PPIL2, PPM1G, PPOX,
PPP1R11, PPP6R2, PQBP1, PREB, PRKD2, PRMT1, PRMT7, PRPF3, PRPF31, PRPF39, PRR13, PRR5, PRRC2A, PRRT2, PRXL2B, PSMA6, PSMB10, PSMB7, PSMC3IP, PSMC5, PSMC6, PSMD4, PSME1, PSME3IP1, PSPC1,
PTDSS2, PTGES2, PTGES3L, PTK2, PTPN18, QTGAL, RAB26, RAB40C, RAB6A, RAB6C, RAB6D, RABEPK, RABGGTB, RABL2A, RABL2B, RABL6, RACGAP1, RAD52, RAD9A, RALGDS, RANBP1, RANGAP1, RARG, RARS2, RASA3,
RASSF7, RBBP7, RBCK1, RBL2, RBM10, RBM12B, RBM3, RBM38, RBM41, RCBTB1, RCC1, RCE1, RCN3, RCOR3, RDH13, RECQL4, RETREG2, REX1BD, RFC2, RGL3, RHBDL1, RHOBTB1, RHOT2, RIF1, RNASEH1,
RNASEH2A, RNF167, RNF20, RNF207, RNF220, RPE, RPEL1, RPL12, RPL13, RPL27A, RPL28, RPL30, RPL37A, RPL37AP8, RPL5, RPN1, RPP21, RPS13, RPS17, RPS19, RPS27, RPS6KB1, RPS6KB2, RSKR, RSRP1,
RTF1, RTKN, SAMD11, SAMD4B, SAP30BP, SAT2, SAXO2, SBF1, SCAF1, SCAP, SCD, SCML2, SCRIB, SCRN2, SCYL1, SDHAF2, SDK1, SDR39U1, SELENBP1, SEMA3B, SEPTIN2, SEPTIN3, SEPTIN7, SETD5, SETD6,
SF3B2, SFI1, SFXN2, SGF29, SH2D6, SIGIRR, SIL1, SIN3B, SINHCAF, SIRAL2, SIRT2, SIRT7, SKIC2, SKP1, SLC11A2, SLC12A7, SLC16A5, SLC20A1, SLC25A10, SLC25A29, SLC25A35, SLC26A6, SLC30A3, SLC30A7, SLC35A2,
SLC35B1, SLC37A3, SLC37A4, SLC38A10, SLC39A9, SLC46A3, SLC4A2, SLC67A1, SLC6A8, SLC8B1, SLCO4A1, SLU7, SMAD2, SMARCD3, SMG5, SMG7, SMIM19, SNED1, SNF8, SNRNP25, SNRNP27, SNRPB, SNRPG, SNRPGP15, SNX17,
SORBS3, SPAG4, SPAG5, SPATA20, SPG21, SPINK5, SPIRE2, SPPL2B, SPSB2, SPTAN1, SREBF1, SRRM1, SRSF1, SRSF11, SRSF2, SRSF5, SRSF7, SS18L1, SSH3, ST13, ST13P4, ST13P5, ST3GAL1, STAG2, STAMBP,
STARD3, STK11IP, STK25, STRADA, STRN4, STT3A, STUB1, SUGP1, SUGP2, TAF15, TAF1C, TBC1D9B, TBL1X, TBL1Y, TCEA3, TCF25, TCF3, TCTN2, TDG, TECR, TEDC1, TELO2, TEPSIN, TESC, TFAM,
TFDP1, TFDP3, TFE3, THBS3, THRAP3, THTPA, THUMPD1, TIAL1, TIMM10, TIMM50, TLCD5, TMED4, TMEM120A, TMEM138, TMEM147, TMEM14B, TMEM14C, TMEM14DP, TMEM14EP, TMEM150A, TMEM205, TMEM208, TMEM214, TMEM218, TMEM234,
TMEM39A, TMEM39B, TMEM42, TMEM50A, TMEM80, TMPRSS3, TNFAIP2, TNFSF13, TNK1, TNPO2, TOMM40, TOMT, TOP3A, TOR2A, TP53I11, TPCN1, TPM1, TPR, TPRA1, TPT1, TPT1P8, TRABD, TRAF4, TRIM13, TRIM25,
TRIO, TRMT2A, TRMT2B, TRMU, TROAP, TRPT1, TRUB2, TSLIG1, TSLIG3A, TSPYL2, TSSC4, TTC17, TTC23, TTC7A, TUBB3, TWF1, TXNRD2, TYMP, U2AF1L4, U2AF2, UAP1L1, UBE2C, UBE2S, UBE3A, UBE3C,
UBFD1, UBXN6, UGP2, ULK1, ULK3, UNC13D, UNKL, USE1, USP20, USP21, USP39, UTP14A, UTP14C, UXT, VAMP1, VARS1, VCL, VEGFB, VIPR2, VPS28, VPS51, VPS9D1, WAC, WBP1, WBP2,
WDR13, WDR45, WDR5, WDR6, WDR73, WDR75, WDR76, WDR90, WIPI2, WSB1, XBP1, XIAP, XPO5, XPO6, YBX2, YDJC, YJEFN3, YPEL3, YTHDC2, YY1AP1, ZC3H11A, ZC3H11B, ZC3H18, ZC3HC1, ZDHHC23,
ZDHHC9, ZFPL1, ZMYM3, ZNF142, ZNF174, ZNF182, ZNF248, ZNF266, ZNF3, ZNF316, ZNF335, ZNF420, ZNF48, ZNF561, ZNF562, ZNF692, ZNF76, ZNRD2, ZSCAN26, ZYG11A

Gene list: PMC8980049-41467 2022 29400 MOESM5 ESM.xlsx-IR-GeneID INSR
Study: PMC8980049
